Organism: Rattus norvegicus
Source: miEAA, GO Annotations indirect mature

microRNAs (6):
rno-miR-99a-5p, rno-miR-383-5p, rno-miR-99b-5p, rno-miR-223-3p, rno-miR-30a-3p, rno-miR-100-5p

microRNA set: astrocyte end-foot (GO:0097450)
